# LungNotCaner_Kent08_23genes

Organism: Homo sapiens
Source: GeneSigDB
Tissue: Lung Not Caner
Study organism: Human
Platform: affy_U133Plus2
Source paper: PMID 18358739, Table1a1

Table 1a. Gene expression fold change of significantly regulated microarray genes: cytokine and chemokine group* *Genes shown had 2-fold change and p < 0.01. Gene Affymetrix IDs are shown.

Genes (19):
- CXCL10 (C-X-C motif chemokine ligand 10)
- IL10RA (interleukin 10 receptor subunit alpha)
- IL1B (interleukin 1 beta)
- IL6 (interleukin 6)
- CCL4 (C-C motif chemokine ligand 4)
- CMKLR1 (chemerin chemokine-like receptor 1)
- CXCL1 (C-X-C motif chemokine ligand 1)
- CXCL2 (C-X-C motif chemokine ligand 2)
- CCL20 (C-C motif chemokine ligand 20)
- IL2RB (interleukin 2 receptor subunit beta)
- CCL5 (C-C motif chemokine ligand 5)
- IL15RA (interleukin 15 receptor subunit alpha)
- CCL3L1 (C-C motif chemokine ligand 3 like 1)
- CCL2 (C-C motif chemokine ligand 2)
- IL27RA (interleukin 27 receptor subunit alpha)
- IL18 (interleukin 18)
- IL10 (interleukin 10)
- CCL15 (C-C motif chemokine ligand 15)
- CCL8 (C-C motif chemokine ligand 8)
